GO term: negative regulation of protein polyubiquitination
Species: Saccharomyces cerevisiae S288C
Database: Gene Ontology annotations
Description: Any process that stops, prevents or reduces the frequency, rate or extent of protein polyubiquitination.
Identifier: GO:1902915
Synonyms: down regulation of protein polyubiquitination; down regulation of protein polyubiquitinylation; down regulation of protein polyubiquitylation; down-regulation of protein polyubiquitination; down-regulation of protein polyubiquitinylation; down-regulation of protein polyubiquitylation
Parent terms: is a negative regulation of protein ubiquitination; is a regulation of protein polyubiquitination
Regulates: negatively regulates protein polyubiquitination
Aspect: biological process
Evidence codes: IMP mutant phenotype

Genes annotated directly (1):
- STP22 (ubiquitin-binding ESCRT-I subunit protein STP22): involved in, IMP PMID:23645667
